# Charcot-Marie-Tooth disease type 1G

Organism: Homo sapiens
Source: Rat Genome Database disease ontology annotations
Evidence codes: IAGP association of genotype and phenotype

A Charcot-Marie-Tooth disease type 1 characterized by distal muscle weakness and atrophy with onset in the first or second decade of life that has material basis in heterozygous mutation in the PMP2 gene on chromosome 8q21.13.

Genes annotated directly (1):
- PMP2 (peripheral myelin protein 2): IAGP from ClinVar; IAGP from OMIM; IAGP from ClinVar PMID:25741868; 2 more

Identifier: DOID:0111560
Synonyms: Charcot-Marie-Tooth disease, demyelinating, type 1G; Charcot-Marie-Tooth Disease Type IG; CMT1G; PMP2-related Charcot-Marie-Tooth disease type 1; PMP2-related Charcot-Marie-Tooth neuropathy type 1; PMP2-related CMT1
Parent terms: is a Charcot-Marie-Tooth disease type 1; is a autosomal dominant disease
